ADENOVIRUS VECTOR
Homo sapiens, DGIdb

Targets (14):
- CCL21 (C-C motif chemokine ligand 21): NCI
- SLC2A4 (solute carrier family 2 member 4): NCI
- CYP19A1 (cytochrome P450 family 19 subfamily A member 1): NCI
- GFAP (glial fibrillary acidic protein): NCI
- IL5 (interleukin 5): NCI
- MLANA (melan-A): NCI
- PIK3CG (phosphatidylinositol-4,5-bisphosphate 3-kinase catalytic subunit gamma): NCI
- HRAS (HRas proto-oncogene, GTPase): NCI
- FST (follistatin): NCI
- TG (thyroglobulin): NCI
- CR2 (complement C3d receptor 2): NCI
- PLAUR (plasminogen activator, urokinase receptor): NCI
- HK1 (hexokinase 1): NCI
- AGT (angiotensinogen): NCI
